endoplasmic reticulum organization
Homo sapiens, Harmonizome dataset GO Biological Process Annotations 2015

A process that is carried out at the cellular level which results in the assembly, arrangement of constituent parts, or disassembly of the endoplasmic reticulum. (Gene Ontology, GO_0007029)

Link: http://amigo.geneontology.org/amigo/term/GO:0007029
Set type: biological process

Genes (31):
- VMP1 (vacuole membrane protein 1)
- CAV2 (caveolin 2)
- LNPK (lunapark, ER junction formation factor)
- REEP2 (receptor accessory protein 2)
- VAPB (VAMP associated protein B and C)
- VAPA (VAMP associated protein A)
- HTT (huntingtin)
- EIF2AK3 (eukaryotic translation initiation factor 2 alpha kinase 3)
- ATL1 (atlastin GTPase 1)
- SEC16B (SEC16 homolog B, endoplasmic reticulum export factor)
- BNIP1 (BCL2 interacting protein 1)
- SEC61A1 (SEC61 translocon subunit alpha 1)
- DOP1B (DOP1 leucine zipper like protein B)
- RAB10 (RAB10, member RAS oncogene family)
- CERT1 (ceramide transporter 1)
- SEC16A (SEC16 homolog A, endoplasmic reticulum export factor)
- JAGN1 (jagunal vesicle mediated transporter 1)
- CACNA1S (calcium voltage-gated channel subunit alpha1 S)
- LMAN1 (lectin, mannose binding 1)
- TOR1AIP2 (torsin 1A interacting protein 2)
- ATL2 (atlastin GTPase 2)
- RTN3 (reticulon 3)
- CASQ1 (calsequestrin 1)
- GAK (cyclin G associated kinase)
- USE1 (unconventional SNARE in the ER 1)
- RTN4 (reticulon 4)
- TOR1B (torsin family 1 member B)
- ATL3 (atlastin GTPase 3)
- RAB18 (RAB18, member RAS oncogene family)
- TMEM33 (transmembrane protein 33)
- REEP1 (receptor accessory protein 1)
